Mitochondrial trifunctional protein deficiency
Homo sapiens, Harmonizome dataset ClinVar Gene-Phenotype Associations

Mitochondrial trifunctional protein (TFP) deficiency (TFPD) is a disorder of fatty acid oxidation characterized by a wide clinical spectrum ranging from severe neonatal manifestations including cardiomyopathy, hypoglycemia, metabolic acidosis, skeletal myopathy and neuropathy, liver disease and death to a mild phenotype with peripheral polyneuropathy, episodic rhabdomyolysis and pigmentary retinopathy.. (Orphanet Rare Disease Ontology, Orphanet_746)

Link: http://www.omim.org/entry/609015
Set type: phenotype
Association: gene-phenotype associations by crowd-sourced curation
Measurement: genetic association by literature curation

Genes (2):
HADHA HADHB
